GO term: U2-type prespliceosome
Species: Aspergillus nidulans FGSC A4
Database: Gene Ontology annotations
Description: A spliceosomal complex that is formed by association of the 5' splice site with the U1 snRNP, while the branch point sequence is recognized by the U2 snRNP. The prespliceosome includes many proteins in addition to those found in the U1 and U2 snRNPs. Commitment to a given pair of 5' and 3' splice sites occurs at the time of prespliceosome formation.
Identifier: GO:0071004
Synonyms: major prespliceosome
Parent terms: is a U2-type spliceosomal complex; is a prespliceosome
Aspect: cellular component
Evidence codes: IBA biological aspect of ancestor; IEA electronic annotation

Genes annotated directly (3):
- ANIA_06681 (splicing factor u2af large subunit): part of, IBA; IEA
- ANIA_01495 (putative small nuclear ribonucleoprotein SmG): part of, IBA; IEA
- ANIA_01776 (LUC7 domain-containing protein): part of, IBA; IEA

Genes annotated directly: part of, IEA (6):
ANIA_02007, ANIA_09362, ANIA_01802, clf1, ANIA_06735, AN1951

Genes annotated directly: part of, IBA (9):
ANIA_00767 ANIA_01249 ANIA_01635 ANIA_01758 ANIA_02420 ANIA_04760 ANIA_05530 ANIA_06903 ANIA_10561
